GO term: positive regulation of glutamate receptor signaling pathway
Species: Homo sapiens
Database: Gene Ontology annotations
Description: Any process that activates or increases the frequency, rate or extent of glutamate receptor signaling pathway.
Identifier: GO:1900451
Synonyms: activation of glutamate signaling pathway; activation of glutamate signalling pathway; positive regulation of glutamate signaling pathway; positive regulation of glutamate signalling pathway; up regulation of glutamate receptor signaling pathway; up regulation of glutamate signaling pathway
Parent terms: is a positive regulation of signal transduction; is a regulation of glutamate receptor signaling pathway
Regulates: positively regulates glutamate receptor signaling pathway
Aspect: biological process
Evidence codes: IDA direct assay; IEA electronic annotation; IGI genetic interaction; ISS sequence or structural similarity; TAS traceable author statement

Genes annotated directly (11):
- FOLH1B (folate hydrolase 1B (pseudogene)): acts upstream of, IDA (occurs in brain) PMID:17241121 | involved in, IEA
- SHANK3 (SH3 and multiple ankyrin repeat domains 3): involved in, ISS (occurs in hippocampal neuron) PMID:21795692
- CCL2 (C-C motif chemokine ligand 2): acts upstream of, ISS (occurs in neuron; occurs in substantia gelatinosa)
- NLGN3 (neuroligin 3): involved in, ISS (occurs in pyramidal neuron; occurs in hippocampal neuron)
- FOLH1 (folate hydrolase 1): acts upstream of, TAS (occurs in brain) PMID:17241121 | involved in, IEA
- NECAB2 (N-terminal EF-hand calcium binding protein 2): involved in, IDA PMID:19694902
- IFNG (interferon gamma): acts upstream of, ISS
- EPHB2 (EPH receptor B2): involved in, ISS (causally upstream of positive regulation of long-term synaptic potentiation; occurs in dentate gyrus granule cell); IEA
- CCR2 (C-C motif chemokine receptor 2): acts upstream of, ISS (occurs in neuron; occurs in substantia gelatinosa)
- ADRB2 (adrenoceptor beta 2): involved in, IGI with ComplexPortal:CPX-1070 (has input GRIA1) PMID:20395454
- PRNP (prion protein (Kanno blood group)): involved in, IGI with ComplexPortal:CPX-1134, GRM5 (has input GRM5; occurs in dendrite) PMID:24012003

Complexes and other annotated entities (1):
- Amyloid-beta protein 42 oligomeric complex: involved in, IGI with PRNP, GRM5 (occurs in neuron) PMID:24012003
